Gene list: PMC9616830-42003 2022 4093 MOESM3 ESM.csv--Cao2020 SATB2 LRRC7 Positive Cells SATB2
Species: Homo sapiens
Database: Enrichr library Rummagene transcription factors
Study: PMC9616830
Set type: gene sets mined from supplementary tables of open-access papers
Resource: https://rummagene.com/

Genes (15):
PTPRD, DLG2, CADM2, NKAIN2, SATB2, CELF2, GPM6A, ROBO2, LRRC7, NRG3, MEF2C, RBFOX1, MAP1B, NELL2, TUBA1A
